Transcription factor: SCRT2 (scratch family transcriptional repressor 2)
Species: Homo sapiens
Database: ChEA3 tissue library, fibroblast
Content: genes co-expressed with the factor in samples of this tissue

Co-expressed genes (300):
PRSS44P, VCY, VCY1B, RP11-2G1.2, MEMO1P4, HNRNPLP2, RP11-15H20.2, FRG2MP, AC134915.1, LRFN2, UBE2V1P4, RP11-424E7.6, RP11-419C19.3, CTC-518B2.8, RP11-472F14.4, PRR23B, RP11-433A19.2, BANK1, RPL17P12, RPS12P15, YBX2P1, POU5F1P2, RP11-39H3.1, OR1R1, RP11-5N11.1,
SETP5, AVPR1B, HNRNPA1P73, CSAG2, GAB4, ADGRF3, RAB19, KBTBD13, C1QTNF8, HIGD1AP6, PCDHA12, NAP1L1P2, EIF4EBP2P3, CTC-327F10.1, MOS, PROKR2, ALG1L1P, CA15P2, CXorf65, TPTE2P2, RP5-875O13.7, RPL23AP40, USP17L10, FAM220CP, SPATA16,
DRD3, ZNRF2P3, AC016708.2, OR7E10P, HTR2C, HNRNPA1P12, SOX3, RP11-167P22.5, GRB7, GALNT8, CHST8, KRT8P35, OR1P1, MRPS18AP1, C12orf57, AC012314.19, PROKR1, ZNF280A, HES3, CHRNA6, CBLC, GDAP1L1, RP11-317B3.2, SMIM24, IGSF9B,
ZMYM2, UST, FOXD3, CAMKV, KCNG3, ZBTB32, DCAF12L1, LRRTM4, CELSR3, CICP3, OLIG1, GLT1D1, RP11-618P17.4, MYCN, LCK, RP11-1348G14.6, RP11-216F5.1, UGT3A2, HCN4, ZNF75A, GRIK5, ESPN, PRKCG, CIAPIN1P, FTLP12,
ATP1A3, HAS3, RP11-540D14.8, TMEM151B, SMPDL3B, CNMD, NALF2, CACNG7, LRRN1, KRTCAP3, SLCO1A2, ADD2, WNK2, SCAND3, VCX3B, NANOG, GLDC, NKAIN1, SORL1, VANGL2, PTPRZ1, PCDH1, RPS4XP13, FGFBP3, LARGE2,
MAP2K1P1, RP11-259G18.2, CLDN6, GRID2IP, LHFPL4, PRSS8, SLC7A3, EPHA8, KCNQ2, LINGO1, PACSIN1, PROM1, PHF21B, NPM1P14, PRR36, RPL7P9, GABRB3, ADGRV1, ZDHHC22, FREM2, TENT5B, COL26A1, KDR, F11, IGSF9,
GPRIN2, SLC7A8, LRRC26, GCNT2, XKR7, FGF4, CGN, CACNA2D2, EPHX3, CHST4, FHIP1A, MAL2, EPHA1, FGFR4, TMEM125, ADGRG5, VRTN, F11R, GUCY2C, LY6L, GPR25, CDH1, AIF1L, JPH3, CCDC88C,
DPYS, RNF44, POU3F1, KCNK5, BEND4, SALL2, PMS2P2, SBK1, CXADR, SINHCAF, RIMS4, RBM47, COL9A1, LSR, PRSS42P, IGLON5, TNFRSF8, SLC16A1, USP44, IQGAP2, CBX2, SPINT1, ALPL, SYT3, GRID2,
IGDCC3, CHGA, CACNA1B, GPR27, RP4-809F18.1, MEGF10, MEX3A, UNC13A, PDZD4, SCG3, CYP2S1, OR52W1, C19orf48P, NELL2, JPH4, KCNC3, ZIC2, SELENOV, TTC9, PCDHA11, CRYBG2, HSD11B2, SYT6, MAP7, PHC1,
NECTIN1, PREX2, CENPVL3, RPL36P4, VASH2, NLGN4X, SALL4, IGF2BP1, ZSCAN10, CELSR2, H2BC6, CTC-575C13.4, N4BP3, SEPHS1, TMEM114, MBTD1, TMEM278, FGFR2, CRABP1, DPEP3, TMEFF1, SPTBN2, AP1M2, PLEKHG4B, CAMSAP3,
ADCY1, MFSD6L, GALNT17, GPC4, CCDC172, KIF21B, LIN28B, TMEM132B, JARID2, ADRA2B, GRM4, RBM11, CD24, DENND1C, SEMA5B, HES7, USP28, KLHDC7A, GPC2, YBX2, NMU, FRAS1, ESRP1, CACNG5, RCOR2,
HTR7, TC2N, SYT13, CRB2, SNRPN, HTR1A, ACTN3, DSG2, ST6GALNAC3, ERBB2, GDPD2, BTBD17, SYNDIG1L, WSCD1, CDS1, ESPNP, RAB11FIP4, MERTK, SYN3, SYT4, SIT1, EPCAM, LPCAT1, WDR72, H1-6
